protein phosphatase inhibitor activity
Homo sapiens, Gene Ontology annotations

Binds to and stops, prevents or reduces the activity of a protein phosphatase.

Identifier: GO:0004864
Synonyms: phosphoprotein phosphatase inhibitor activity
Parent terms: is a phosphatase inhibitor activity; is a protein phosphatase regulator activity
Child terms with annotated genes: protein serine/threonine phosphatase inhibitor activity (16)
Aspect: molecular function
Evidence codes: IBA biological aspect of ancestor; IDA direct assay; IEA electronic annotation; IMP mutant phenotype; ISS sequence or structural similarity; NAS non-traceable author statement; TAS traceable author statement

Genes annotated directly (25):
- ARPP19 (cAMP regulated phosphoprotein 19): enables, IDA (part of negative regulation of phosphatase activity; has input PPP2R2A; directly negatively regulates phosphoprotein phosphatase activity) PMID:28167675; IDA (has input PPP2CA; has input PPP2R2A; has input UniProtKB:P63153) PMID:38123684; IMP (has input PPP2CA; has input PPP2R2A; has input UniProtKB:P63153) PMID:38123684; IBA
- BOD1 (biorientation of chromosomes in cell division 1): enables, IDA (has input PPP2R5A; happens during mitotic cell cycle; has input PPP2R5D; happens during mitotic cell cycle) PMID:24157919
- CABIN1 (calcineurin binding protein 1): enables, NAS PMID:9655484
- CIP2A (cellular inhibitor of PP2A): enables, IDA PMID:17632056
- CRY2 (cryptochrome circadian regulator 2): enables, IDA (has input PPP5C) PMID:9383998
- ENSA (endosulfine alpha): enables, IBA
- HSP90B1 (heat shock protein 90 beta family member 1): enables, IDA PMID:19000834
- LGALS3 (galectin 3): enables, IDA (has input PTPRT) PMID:24846175
- LMTK2 (lemur tail kinase 2): enables, IDA PMID:12393858
- MGAT5 (alpha-1,6-mannosylglycoprotein 6-beta-N-acetylglucosaminyltransferase): enables, IDA (has input PTPRT) PMID:24846175
- PABIR1 (PP2A Aalpha (PPP2R1A) and B55A (PPP2R2A) interacting phosphatase regulator 1): enables, IDA (has input PPP2CA) PMID:38123684; IDA (has input PPP2CA; has input PPP2R2A; has input PPP2R1A) PMID:38123684; IMP (has input PPP2CA) PMID:38123684
- PPME1 (protein phosphatase methylesterase 1): enables, IDA PMID:10318862
- PPP1R10 (protein phosphatase 1 regulatory subunit 10): enables, IDA PMID:18360108; IBA; IEA
- PPP1R11 (protein phosphatase 1 regulatory inhibitor subunit 11): enables, IDA (has input UniProtKB:P01099) PMID:9843442
- PPP1R1B (protein phosphatase 1 regulatory inhibitor subunit 1B): enables, TAS PMID:10604473; IDA PMID:10807923; IEA; IBA
- PPP1R2C (PPP1R2 family member C): enables, NAS PMID:11076525; IEA; IBA
- PPP1R9B (protein phosphatase 1 regulatory subunit 9B): enables, NAS PMID:11278317; IEA
- PPP4R4 (protein phosphatase 4 regulatory subunit 4): enables, IDA PMID:18715871
- PRR3 (proline rich 3): enables, IBA
- PTN (pleiotrophin): enables, TAS PMID:10706604; IDA PMID:27445335
- SAG (S-antigen visual arrestin): enables, TAS PMID:2550422
- SET (SET nuclear proto-oncogene): enables, TAS (has input PABIR1) PMID:40274799; TAS PMID:8626647
- SIRPA (signal regulatory protein alpha): enables, ISS (occurs in macrophage; part of cellular response to lipopolysaccharide; part of negative regulation of MAPK cascade; occurs in macrophage; part of cellular response to lipopolysaccharide)
- TIPRL (TOR signaling pathway regulator): enables, IDA PMID:17384681
- YWHAB (tyrosine 3-monooxygenase/tryptophan 5-monooxygenase activation protein beta): enables, IDA (has input PDE3B) PMID:17255105

Genes annotated directly: enables, IEA (4):
- PPP1R17 (protein phosphatase 1 regulatory subunit 17)
- PPP1R26 (protein phosphatase 1 regulatory subunit 26)
- RCAN1 (regulator of calcineurin 1)
- YWHAE (tyrosine 3-monooxygenase/tryptophan 5-monooxygenase activation protein epsilon)

Genes annotated directly: enables, IEA; IBA (5):
PPP1R1C, PPP1R2, PPP1R2P1, PPP1R2B, PPP1R1A

Complexes and other annotated entities (2):
- ATOH7 (atonal bHLH transcription factor 7): enables, IMP (has input PTPN6) PMID:24744378
- HSALNT0243356: enables, IMP (has input PTPN6) PMID:24744378

Further genes annotated to more specific terms (10):
PABIR2 PPP1R8 TRIR PPP1R14B PPP1R14D PPP1R14A MYOZ1 PABIR3 PPP1R14C TPRN
